Relations of Homo sapiens ENAH in curated interaction databases, through Pathway Commons

ENAH interacts with AATK (IntAct/BioGRID) [PMID 35384245]; ABI1 (IntAct/BioGRID/HPRD) [PMID 12672821, 16055720, 17101133, 26496610]; ABI2 (BioGRID/HPRD) [PMID 17101133]; ABI3 (BioGRID/HPRD) [PMID 17101133]; ABL1 (HPRD) [PMID 17101133]; ACTB (BioGRID/HPRD) [PMID 15556561, 34079125, 35271311]; ACTC1 (BioGRID) [PMID 30890647]; ACTG1 (BioGRID) [PMID 35271311]; ACTL7A (IntAct) [PMID 21278383]; AJUBA (BioGRID) [PMID 33961781]; APBB1 (BioGRID/HPRD) [PMID 9407065, 16055720, 17686488]; ARHGAP24 (BioGRID) [PMID 36168627]; ARHGEF18 (BioGRID) [PMID 35831314]; ARRB1 (BioGRID) [PMID 35831314]; ATG13 (BioGRID) [PMID 35271311]; ATOH1 (BioGRID) [PMID 27542412]; ATXN3 (BioGRID) [PMID 30455355]; BAG2 (BioGRID) [PMID 33961781]; BAIAP2 (IntAct/BioGRID/HPRD) [PMID 11696321]; BAP1 (BioGRID) [PMID 35446349]; BBS1 (BioGRID) [PMID 33961781]; BCHE (IntAct/BioGRID) [PMID 28514442, 33961781]; BICD2 (BioGRID) [PMID 28718761]; BIRC3 (BioGRID) [PMID 30948266]; C9orf78 (BioGRID) [PMID 35241646].
ENAH interacts with CALM1 (IntAct) [PMID 15158464]; CAPZB (BioGRID) [PMID 35271311]; CDC5L (IntAct/BioGRID) [PMID 20467437]; CEP43 (IntAct/BioGRID) [PMID 26638075]; CERS2 (BioGRID) [PMID 33961781]; CFTR (IntAct) [PMID 36012204]; COPS4 (BioGRID) [PMID 22863883]; CTDP1 (IntAct/BioGRID) [PMID 31240132]; CYFIP2 (HPRD) [PMID 16055720]; DCAF7 (IntAct/BioGRID) [PMID 27173435]; DLGAP4 (BioGRID) [PMID 33961781]; DNAJB6 (BioGRID) [PMID 33961781]; DNMBP (BioGRID/HPRD) [PMID 14506234]; DYRK1A (BioGRID) [PMID 30773093]; DYRK1B (IntAct/BioGRID) [PMID 23602568]; ELAVL1 (BioGRID) [PMID 19322201]; EMC9 (BioGRID) [PMID 35271311]; EP300 (BioGRID) [PMID 33742100]; EVL (IntAct/BioGRID) [PMID 21398369, 26344197, 28514442, 33961781]; EZR (IntAct/BioGRID) [PMID 29568061]; FAT1 (IntAct/HPRD) [PMID 15148305, 16979624]; FBLIM1 (BioGRID) [PMID 33961781]; FNDC3A (BioGRID) [PMID 32963011]; FYB1 (HPRD) [PMID 10747096]; GPHN (BioGRID/HPRD) [PMID 12967995, 16376568].
ENAH interacts with HECW2 (BioGRID) [PMID 24163370]; HEXIM1 (BioGRID) [PMID 29845934]; HMGB1 (IntAct/BioGRID) [PMID 29721183]; HNRNPH1 (BioGRID) [PMID 26760575]; HNRNPL (BioGRID) [PMID 28611215]; HSPA8 (IntAct/BioGRID) [PMID 29568061]; KLHDC3 (BioGRID) [PMID 32296183]; LGALS3BP (BioGRID) [PMID 23443559]; LPIN3 (BioGRID) [PMID 33961781]; LRRK2 (IntAct/BioGRID) [PMID 31046837]; MAPK1 (BioGRID) [PMID 21988832]; MAPT (IntAct) [PMID 35063084]; MECOM (BioGRID) [PMID 10358088]; MYO10 (IntAct) [PMID 15158464]; NAA40 (BioGRID) [PMID 33916271]; NCKAP1 (BioGRID/HPRD) [PMID 16055720, 35271311]; NECTIN4 (IntAct/BioGRID) [PMID 26186194, 28514442, 33961781]; NHSL3 (BioGRID) [PMID 33961781]; NTRK1 (BioGRID) [PMID 25921289]; NUDT3 (BioGRID) [PMID 35831314]; OSGEP (BioGRID) [PMID 33961781]; PARL (IntAct/BioGRID) [PMID 26186194, 28514442, 33961781]; PDZD8 (BioGRID) [PMID 35271311]; PFN1 (BioGRID/HPRD) [PMID 9473484, 15556561, 34079125]; PFN2 (IntAct/BioGRID) [PMID 28514442, 33961781].
ENAH interacts with PIH1D1 (BioGRID) [PMID 28515276]; PPM1K (IntAct/BioGRID) [PMID 27880917]; PPP6R3 (BioGRID) [PMID 22863883]; PRKN (BioGRID) [PMID 32929329]; PRMT6 (IntAct/BioGRID) [PMID 26186194, 28514442, 33961781]; PRPF4 (IntAct/BioGRID) [PMID 26496610]; PRPF40A (HPRD) [PMID 9171351]; PRSS21 (HPRD) [PMID 16055720]; RAC1 (BioGRID) [PMID 19277120]; RAD51 (BioGRID) [PMID 21398369]; RAPH1 (BioGRID) [PMID 15469845]; ROBO4 (HPRD) [PMID 12941633]; RPS6KA1 (IntAct) [PMID 21423205]; SEPTIN7 (BioGRID) [PMID 22863883]; SMURF2 (BioGRID) [PMID 23973329]; SNCA (BioGRID) [PMID 36634849]; SNW1 (IntAct/BioGRID) [PMID 20467437]; SPTA1 (IntAct/HPRD) [PMID 16336193]; TACC3 (IntAct/BioGRID) [PMID 26496610, 33961781]; TBK1 (BioGRID) [PMID 37506885]; TERF2IP (IntAct/BioGRID) [PMID 21044950]; TES (BIND/IntAct/BioGRID) [PMID 12571287, 12695497, 21278383, 28378594]; TIPARP (BioGRID) [PMID 35439318]; TMOD3 (IntAct/BioGRID) [PMID 28514442, 33961781]; TP53 (BioGRID) [PMID 23443559].
ENAH interacts with TPTE (IntAct/BioGRID) [PMID 27880917]; TRIM25 (BioGRID) [PMID 29117863]; TRIM28 (BioGRID) [PMID 22863883]; TRIM67 (BioGRID) [PMID 36215168]; VASP (IntAct/BioGRID/HPRD) [PMID 16055720, 21398369, 26186194, 26344197, 28514442, 33961781 and 3 more]; VCL (BioGRID) [PMID 34079125]; VIRMA (BioGRID) [PMID 29507755]; WAS (HPRD) [PMID 16055720]; WASF2 (HPRD) [PMID 16055720]; WASL (HPRD) [PMID 16055720]; WIPF1 (HPRD) [PMID 16055720]; WIPF2 (HPRD) [PMID 16055720]; WWOX (BioGRID) [PMID 24550385]; XIRP1 (BioGRID) [PMID 16631741]; XPO1 (BioGRID) [PMID 26673895]; XPO6 (BioGRID) [PMID 14592989]; YAP1 (BioGRID) [PMID 10358088, 30472188]; ZRANB1 (BioGRID) [PMID 35944360]; ZYX (IntAct/BioGRID/HPRD) [PMID 10801818, 12672821, 28514442, 33961781, 34079125, 35271311].
ENAH is in a complex with ARHGEF18 (CORUM) [PMID 29439204]; ARRB1 (CORUM) [PMID 29439204].